FOXB1 (forkhead box B1)
Homo sapiens, ChEA3 tissue library, pancreas

Content: genes co-expressed with the factor in samples of this tissue

Co-expressed genes (300):
ELAVL3 SALL3 SCUBE1 CELF5 RP11-266E8.2 ADRB1 VN1R8P CRB1 RP11-534I8.1 RAD52 AC004386.4 EMX2 FGF8 RP11-93O17.2 MTND4P13 MYOG RP5-928E24.4 SLC35G3 HMGN1P14 CTD-2062F14.2 HTATSF1P1 OR7E55P AC025263.3 CYCSP35 RPL7AP69
PDGFA WNT3 PPM1N DNAJB5P1 SLC25A48 RP11-638L3.4 GPR85 GBP1P1 RPS3AP46 UBE2HP1 AC091493.1 PPP1R12BP1 RP11-159K7.1 RP5-964H19.2 RP11-480O10.2 CDY7P GCM1 SEC63P2 EFR3B RP11-113I24.1 MTHFD2P1 LARP1BP1 PRAMEF17 RP11-43P5.1 OR8B5P
RP6-159A1.2 GNAQP1 RP11-350G24.2 AK6P2 CTD-2299E8.1 BRD7P1 RP11-329N22.2 OR7E148P RP11-307L3.2 TSPY5P RP11-382J24.2 HNRNPA1P47 FARSBP1 RPS5P7 KRTAP5-4 PSMC1P3 MTATP8P2 RP11-628J14.1 AC008686.1 RP3-455H14.1 RP11-1217F2.22 RP11-531F16.3 RP11-548N1.1 LMO3 CTD-3233P19.8
ZNF736P11Y RP11-472B18.1 RP13-383K5.4 CDC42SE1 RPL22P18 TPT1P12 RP11-66N5.2 RPGRIP1 OR2H2 ZNF66 RP11-420K14.1 RPS2P45 CTAGE12P RP11-703I16.3 IFNL3P1 MSX1 IMPDH1P6 RP11-104C4.6 CDKL1 SDAD1P2 SRGAP2B ZNF284 RPL23AP19 CD3G ZNF72BP
VEZF1P1 UBTFL9 RP11-364M6.1 AC090453.1 RND2 ABC7-42418200C9.1 OR7E35P OR7E21P RP11-309P22.1 OTUD4P1 TBR1 RP4-775C13.1 LYPD4 UBE2NL MARK2P8 SULT1A1 RP1-292B18.1 DASS-23B5.1 NDUFB4P2 NIFKP4 DLX6 RPS20P35 RP11-532L16.1 MTND1P14 ERHP1
RP11-342F17.2 GRM3 FAM110D SYCP3 RHD WIF1 KLLN KXD1 RPL6P21 RP5-994D16.11 RP11-883G10.1 RP11-494M8.1 ERBB4 MTND2P40 RP3-341D10.1 SERBP1P1 CMB9-14B22.1 MTND5P21 ZNF92P2 CIBAR1P1 UBTFL11 RP11-503N18.5 PPP1R2B SDHCP4 CT55
EYA1 TPT1P11 SVIL2P MYADML RPS3AP5 KB-1980E6.2 AC073264.10 ARIH1 FUCA1P1 TMEM239 AC010733.5 SHLD2P2 NT5C3AP1 RP11-354K4.1 MIR9-1HG PPIL6 YWHAQP7 NPM1P14 RP11-21G15.1 ZNF688 CCNDBP1 RP11-451G4.2 CTD-2538A21.1 ALG14 OPRK1
BCDIN3D DCUN1D3 HMGB3P5 TUBB4BP7 PCNX2 RP11-347H15.2 RNASEH2B FAM76A RP11-473P24.2 AC017078.1 ZNF723 RPL7P36 RPL4P1 NPM1P11 AC004938.5 FOXG1 CACNG2 TEX56P HNRNPA1P28 RHOXF2B AC073055.2 TTC39C DDX6P2 AICDA PGBD4
MS4A10 CNR2 GDPGP1 CD47 RPS6P21 USF1 SHCBP1L FGF18 RP4-673D20.6 RP11-792A8.3 SDC3 GTF2IRD2P1 AKAP17BP CCNL2P1 SLC13A1 ZNF285 MYO3B ENO4 EEF1GP3 INTS6 RP11-163G10.2 EIF2S2P5 RP11-383G6.4 RP4-791C19.1 CNDP1
SPMIP2 ADNP CSF2RA RP1-34L19.1 MARVELD2 RAD51AP1P1 AC015688.3 STAR SLC60A2P1 RP11-474L11.5 RP11-608O8.2 PSG2 RP11-112N23.1 YWHAZP3 RP11-256K7.1 GAN ZNF733P HS3ST3B1 PMS2P5 ZNF849P RP11-466F5.9 HSP90AB3P RP11-349N19.2 RPL7AP31 AC013470.6
SCRG1 HNRNPA1P23 RP11-129B9.1 RPL23AP48 ST13P3 ZNF519P3 GSTA9P OFD1P17 NAP1L1P2 BAG4 TUBBP2 KLHL34 RP11-39C10.1 RP11-179A10.2 PGK1P2 FMR1 NDUFAF4P2 RP11-613H2.2 RPL7AP64 PPIAL4G RP11-123C21.2 RP11-694O4.1 MS4A2 IL5RA RP11-462L8.2
KIAA1210 LILRA5 SHLD2P1 CFAP53 FANCD2 USP44 SPATA6 SENP2 TNIP3 AC083899.1 EEF1A1P31 RP11-359H18.2 RP11-362F19.2 AC011043.2 AC011841.1 AC108039.1 RP11-516A11.1 RP11-114M5.1 ZNF680P1 BNIP3P8 CSRP3 MTND5P29 ZNF736P1Y IBA57 SERAC1
